Organism: Rattus norvegicus
Source: Alliance of Genome Resources disease annotations
Evidence codes: IEA electronic annotation

Associated genes (3):
- Chrm1 (cholinergic receptor, muscarinic 1): implicated via orthology, IEA based on CHRM1 (Hsa)
- Cacna1a (calcium voltage-gated channel subunit alpha1 A): implicated via orthology, IEA based on Cacna1a (Mmu)
- Cacna1b (calcium voltage-gated channel subunit alpha1 B): implicated via orthology, IEA based on CACNA1B (Hsa)

Disease: Lambert-Eaton myasthenic syndrome
A neuromuscular junction disease that is characterized by an abnormality of acetylcholine (ACh) release at the neuromuscular junction which results from an autoimmune attack against voltage-gated calcium channels (VGCC) on the presynaptic motor nerve terminal.
Identifier: DOID:0050214
Synonyms: Eaton-Lambert Myasthenic-Myopathic Syndrome; Eaton-Lambert syndrome; LEMS; myasthenic-myopathic syndrome of Eaton Lambert
Parent terms: is a autoimmune disease of musculoskeletal system; is a autoimmune disease of peripheral nervous system; is a neuromuscular junction disease; is a Nervous System Paraneoplastic Syndromes
